regulation of cell cycle phase transition
Homo sapiens, Gene Ontology annotations

Any process that modulates the frequency, rate or extent of cell cycle phase transition.

Identifier: GO:1901987
Synonyms: cell cycle control; regulation of cell cycle transition
Parent terms: is a regulation of cell cycle process
Regulates: regulates cell cycle phase transition
Child terms with annotated genes: regulation of cell cycle checkpoint (58); negative regulation of cell cycle phase transition (228); positive regulation of cell cycle phase transition (110); regulation of mitotic cell cycle phase transition (346); regulation of meiotic cell cycle phase transition (12); regulation of metaphase/anaphase transition of cell cycle (104); regulation of cell cycle G2/M phase transition (108); regulation of cell cycle G1/S phase transition (204)
Aspect: biological process
Further genes annotated only to more specific terms: 442
Evidence codes: IBA biological aspect of ancestor; IEA electronic annotation; ISS sequence or structural similarity; NAS non-traceable author statement

Genes annotated directly (12):
- AMBRA1 (autophagy and beclin 1 regulator 1): involved in, NAS PMID:25499913
- ATAD5 (ATPase family AAA domain containing 5): involved in, IEA
- CDK5 (cyclin dependent kinase 5): involved in, IBA
- CUL4A (cullin 4A): involved in, NAS PMID:16861906; NAS PMID:25499913
- CUL4B (cullin 4B): involved in, NAS PMID:16861906; NAS PMID:25499913
- DBF4 (DBF4-CDC7 kinase regulatory subunit): involved in, IBA
- DBF4B (DBF4B-CDC7 kinase regulatory subunit): involved in, IBA
- DDB1 (damage specific DNA binding protein 1): involved in, NAS PMID:16861906; NAS PMID:25499913
- DTL (denticleless E3 ubiquitin protein ligase adapter): involved in, NAS PMID:16861906
- RBX1 (ring-box 1): involved in, NAS PMID:16861906; NAS PMID:25499913
- SIX3 (SIX homeobox 3): involved in, ISS; IEA
- XPC (XPC complex subunit, DNA damage recognition and repair factor): involved in, IEA

Complexes and other annotated entities (4):
- CRL4-CDT2 E3 ubiquitin ligase complex, CUL4B variant: involved in, NAS PMID:16861906
- CRL4-AMBRA1 E3 ubiquitin ligase complex, CUL4A variant: involved in, NAS PMID:25499913
- CRL4-AMBRA1 E3 ubiquitin ligase complex, CUL4B variant: involved in, NAS PMID:25499913
- CRL4-CDT2 E3 ubiquitin ligase complex, CUL4A variant: involved in, NAS PMID:16861906
